MP_DECREASED_VASCULAR_PERMEABILITY
Mus musculus, MSigDB 2026.2.Mm, Mammalian Phenotype Ontology

reduced or slower ability of the blood vessels to permit the passage of substances such as fluid, heat, or gases

Exact source: MP:0003071

Members (18):
C3, Prss34, Ltc4s, Kit, Tacr1, Myof, F2r, Aqp1, Prss57, Rag1, Nos3, Esm1, C4b, Esam, Cysltr1, Hmgxb4, Cdh5, Ptgs2
